# MP:0010402 ventricular septal defect

Organism: Mus musculus
Source: Enrichr library MGI Mammalian Phenotype 2017
Set type: genes associated with a phenotype

Genes (134):
Acvr2b, Ate1, Tfap2a, Aldh1a2, Sox4, Sptbn1, Hoxa1, Zic3, Fkbp1a, Jun, Luzp1, Nf1, Pkd2, Dnm2, Daam1, Foxp1, Pepd, Cntrl, Cfc1, Bmp10, Pkd1, Ep300, Sall4, Klf3, Plxnd1,
Vcan, Gata4, Sos1, Meis1, Tctn2, Ackr3, Ccn1, Dvl2, Pitx2, Ptpn11, Pdgfra, Mir1a-2, Myh10, Ywhae, Nfatc1, Cited2, Dock1, Dctn5, Hhex, Jarid2, Ppp2r5c, Nprl3, Evl, Lrp2, Pax3,
Aip, Dnah5, Vangl2, Lin28a, Psen1, Edn1, Pigv, Ece1, Cxcr4, Smarca4, Cyp51, Tbx3, Fgf15, Slit3, Gdf1, Nxn, Lefty1, Srsf10, Mecom, Gja5, Matr3, Pds5a, Robo1, Adam17, Nipbl,
Ncor2, Pcsk6, Gbe1, Tbx1, Chd7, Kat6a, Nos3, Smad7, Crkl, Mmp21, Arid1a, Rnf4, Vegfa, Dnah11, Ntrk3, Pcsk5, Rfx3, Ccp110, Flna, Mgrn1, Qrich1, Sox11, Kif7, Tab1, Lama5,
Ift88, Ripply3, Tbx5, Zfpm2, Bicc1, Atp2a2, Fes, Dhrs3, Pds5b, Mrtfb, Gpc3, Fendrr, Adamts6, Phc1, Hey2, Mapk7, Ddx3x, Pdgfrb, Pnn, Drc1, Plvap, Odad2, Gldc, Trappc10, Foxc1,
Ptk7, Hic2, Dand5, Jmjd6, Fbln1, Heg1, Tll1, Pcnt, Sirt1
